Cell type: Chondrocytes
Species: Mus musculus
Database: PanglaoDB
Organ: Connective tissue
Germ layer: Mesoderm

Canonical markers (45):
- Lcn2 (lipocalin 2)
- Tnc (tenascin C)
- Vdr (vitamin D (1,25-dihydroxyvitamin D3) receptor)
- Gadd45b (growth arrest and DNA-damage-inducible 45 beta)
- Prg4 (proteoglycan 4 (megakaryocyte stimulating factor, articular superficial zone protein))
- Pbx3 (pre B cell leukemia homeobox 3)
- Mmp13 (matrix metallopeptidase 13)
- Gli3 (GLI-Kruppel family member GLI3)
- Sdc3 (syndecan 3)
- Runx2 (runt related transcription factor 2)
- S100a8 (S100 calcium binding protein A8 (calgranulin A))
- Atf4 (activating transcription factor 4)
- Acan (aggrecan)
- Tcf4 (transcription factor 4)
- Chodl (chondrolectin)
- Atrx (ATRX, chromatin remodeler)
- Il10ra (interleukin 10 receptor, alpha)
- Ager (advanced glycosylation end product-specific receptor)
- Mia (MIA SH3 domain containing)
- Runx3 (runt related transcription factor 3)
- Col2a1 (collagen, type II, alpha 1)
- Pthlh (parathyroid hormone-like peptide)
- Crtac1 (cartilage acidic protein 1)
- Smo (smoothened, frizzled class receptor)
- Col10a1 (collagen, type X, alpha 1)
- Sox6 (SRY (sex determining region Y)-box 6)
- Scrg1 (scrapie responsive gene 1)
- Cytl1 (cytokine-like 1)
- Nog (noggin)
- Col9a1 (collagen, type IX, alpha 1)
- Chad (chondroadherin)
- Dlk1 (delta like non-canonical Notch ligand 1)
- Matn3 (matrilin 3)
- Fgf18 (fibroblast growth factor 18)
- Vegfa (vascular endothelial growth factor A)
- Comp (cartilage oligomeric matrix protein)
- Igf2 (insulin-like growth factor 2)
- Stat1 (signal transducer and activator of transcription 1)
- Bmp2 (bone morphogenetic protein 2)
- Lum (lumican)
- Matn1 (matrilin 1, cartilage matrix protein)
- Mgp (matrix Gla protein)
- Creb3l2 (cAMP responsive element binding protein 3-like 2)
- S100a9 (S100 calcium binding protein A9 (calgranulin B))
- Emp1 (epithelial membrane protein 1)

Other markers (5):
- Hapln1 (hyaluronan and proteoglycan link protein 1)
- Col9a3 (collagen, type IX, alpha 3)
- Col11a1 (collagen, type XI, alpha 1)
- Ctnnb1 (catenin beta 1)
- Col6a1 (collagen, type VI, alpha 1)
